gastric adenocarcinoma cell line
Homo sapiens, Harmonizome dataset TISSUES Text-mining Tissue Protein Expression Evidence Scores

Set type: tissue
Association: protein-tissue associations from automated text-mining of biomedical literature
Measurement: association by text-mining

Genes (369):
PPP1R10, GKN1, GKN2, RUFY3, BAX, CASP3, NBPF10, POLR1H, CXCL8, TP53, GAST, NBPF15, PTGS2, A4GNT, PTBP3, AACS, NAIF1, TFF1, TOB1, CCDC134, JUN, CDKN1A, ANXA5, AKT1, SCARF2,
TFF2, UAP1, NBPF8, TKTL1, BCL2L12, MMP9, DGCR6L, PARP1, APEH, AGA, CASP8, NFKBIA, CASP9, AGL, CLVS1, FNDC1, MMP2, ARHGEF6, PDCD2L, TNFRSF10A, SLU7, STAT3, CCND1, FASLG, ZNF267,
CDK2, RHOB, ORC5, CDH1, CCNB1, RPL23, CALN1, HMCES, COMMD5, KLK13, CCKBR, MAPK3, CDX2, EGFR, RILP, ZEB1, ATP2C1, BCL2L1, MDGA2, VOPP1, ETV7, MEX3D, ATP1B1, PTPN11, BIRC5,
SCRN1, MAGEE1, IL1B, MMP7, BCL7A, LAMTOR3, RPL6, MUC6, CIP2A, IL32, TNFAIP1, CTSE, NET1, CDC25C, TNFSF10, RAC3, MET, RAC1, A4GALT, ZNF2, SMAD4, ANGPTL6, CCN1, FSD1, ATP4B,
GADD45A, JAK2, XRN1, CCT3, MUC5B, WTAP, BOP1, LIPF, TRPM7, LOC102724852, CDC25B, DNMT1, HBEGF, DIRAS3, RUNX3, HIF1A, CLDN9, MKRN1, PPP1R1B, SRC, PDCD6IP, MMP1, EIF5A2, ESM1, IER2,
LMO7, CDC42, NKX1-1, GLI1, AIFM1, VEGFA, STX7, MUC2, XIAP, ISM1, MUC1, VLDLR, GGT2P, LATS2, KIAA1549, PIGC, PDCD2, CA13, NOD1, F2RL1, RAB23, ACIN1, CDK4, PCNA, KDM4B,
RGMA, CDKN2A, CAPG, ARPC2, PFKFB4, TMC1, TP73, NBR1, DUT, AXIN1, CDK6, TRA2B, HSPA8, GPBAR1, DNTT, KEAP1, TIMP3, ZNF10, WWOX, IL15RA, PCDH7, CPT1C, MYCBP, LRBA, BBC3,
MMP3, SKP2, AK6, PLAU, FBXW7, TMX1, AGK, HNF4A, PRKD2, ALOX12, STX4, CD44, MARK1, CCL20, GALNT3, BCL2, ENO1, DMBT1, PFKFB1, STAT1, EGR1, MDM2, MIR191, MAP2K7, ATM,
ATF3, CCND3, PXN, ERCC3, ID1, ING4, MIR185, GGT1, SOSTDC1, AMIGO2, MAPK8, MAPK9, ATP4A, MIR107, BIRC3, CASP7, TIMP2, PNPO, CIB1, FN1, ADAM17, LRP2, GSK3B, RTKN, ARR3,
SAG, ARPP21, PYM1, MT-ATP8, DNMT3B, ROCK1P1, ITGA5, MT1X, FOS, H2AX, FUT5, CHEK1, EIF6, USP7, VANGL1, EPHB6, VCP, PTP4A1, MMP15, CTSZ, SMAD7, CDK8, SFN, JAK1, SOX2,
LGALS7, SOS1, HSPA5, PKD1P6, ACTR2, PRKG2, NR1H4, CD40, PFKFB2, BECN1, MMP17, ZEB2, SEMA3B, PAK4, ABCB1, SUFU, TPM4, ROCK1, SP1, PHB1, UPF1, TERT, DLC1, RB1, CCNG2,
ZMYND10, VIPR2, SHH, PEX19, SSTR1, CLDN6, KLF4, ACR, CDH17, ST3GAL3, GLI2, LGALS7B, CTNND1, RENBP, PTGES3, AHRR, RBBP9, IL17RC, FANCB, HINT1, DDB2, FADD, CLDN4, MMP11, HHIP,
STMN1, MIR223, PFKFB3, MIR145, MIR17, MTA1, LGALS1, HTRA1, CNTN1, FUT6, PPIG, EIF4EBP1, AGER, SIAH1, ST3GAL4, SRSF1, SLC2A1, CEACAM5, HDAC9, FUT3, ATR, HNRNPK, DAPK1, FAT1, WEE1,
ATF2, CD74, SRI, PEBP1, MLH1, BAG1, F2R, MMP14, HNRNPC, FLT4, PLK1, SERPINB6, SELE, CXCR1, MTOR, TNC, ANXA1, AGTR1, SELPLG, GRIN2A, HSPA4, STAT6, CD160, HMX2, TICAM2,
MCL1, PRDX4, GIT1, IL22RA1, GRB2, MIF, SULF1, GDF11, TNFSF14, SYK, AK2, PSAT1, STYK1, BIRC2, KRT8, HDGF, LY96, TFF3, DECR1
